Organism: Homo sapiens
Source: Enrichr library Rare Diseases AutoRIF ARCHS4 Predictions
Set type: genes associated with a disease
Resource: https://amp.pharm.mssm.edu/geneshot/

Genes (200):
ABCD1, ABR, ACP2, ACP5, ACSL1, ADA2, ADAP2, ADGRE2, ADORA2A, AMPD3, AOAH, AQP9, ARAP1, ARHGAP31, ARHGEF10L, ARHGEF11, ARHGEF2, ARL8A, ATP6V1B2, BCL3, BCL6, C1QA, C1QC, C3AR1, C5AR1,
CAPG, CCR1, CCR5, CCRL2, CD14, CD163, CD274, CD4, CD68, CD84, CEBPB, CHMP4B, CHST15, CMKLR1, CREG1, CSF1R, CTSB, CTSD, CTSL, CTSS, CTSZ, CXCL16, CYBB, CYP27A1, DENND5A,
DHX58, DOCK4, DRAM1, EHBP1L1, EHD1, ELL, EMILIN2, ENG, EPB41L3, FAM20C, FCER1G, FCGRT, FLVCR2, FNIP2, FOLR2, FOSL2, FPR3, FTL, FUCA1, GAA, GAS7, GM2A, GNS, GPR84, GRAMD1A,
GRINA, GRN, HCK, ICAM1, IER3, IFI30, IFNGR2, IGF2R, IL10RA, IL13RA1, IL1RN, IL6R, IRAK2, ITGAX, KCNK13, KCTD12, KMO, LACTB, LAMP1, LAPTM5, LGMN, LHFPL2, LILRB1, LILRB2, LILRB3,
LILRB4, LILRB5, LITAF, LYN, MAFB, MAN2B1, MAPKAPK2, METRNL, MGAT1, MMP19, MMP9, MOB3C, MPEG1, MS4A4A, MS4A7, MSC, MYO9B, N4BP1, NCF2, NFKB2, NINJ1, NOD2, NPC2, NPL, NUCB1,
OGFR, OGFRL1, OSCAR, PDE4DIP, PFKFB3, PIK3AP1, PIK3R5, PILRA, PKD2L1, PLA2G7, PLAUR, PLD3, PLEKHM2, PLEKHO1, PLEKHO2, PLXND1, PPARD, PRKCD, PSAP, RAB20, RAB7B, RAPGEF1, RASSF4, RELB, RGL1,
RNASE1, RNF19B, RXRA, SBNO2, SEMA6B, SIGLEC1, SIGLEC9, SIRPA, SLAMF7, SLC11A1, SLC15A3, SLC2A6, SLC43A2, SLC49A3, SLCO2B1, SOCS3, SOD2, SPHK1, SPI1, SPSB1, SQOR, SRC, STAB1, STK40, STX11,
TBXAS1, TCIRG1, TICAM1, TLR2, TLR8, TMBIM1, TMEM127, TNFAIP2, TNFRSF1B, TNIP1, TOM1, TPCN1, TPP1, TREM2, TRIP10, TRPM2, TYMP, TYROBP, UNC93B1, USP12, VSIG4, WI2-1896O14.1, ZC3H12A, ZMYND15, ZNF710

Gene set: Meadows syndrome
